Organism: Homo sapiens
Source: ChEA3 tissue library, lymphatic
Content: genes co-expressed with the factor in samples of this tissue

Co-expressed genes (300):
NAA60, UBXN8, RP11-403I13.4, RP11-403I13.9, CR848007.2, CYP4F25P, RP11-69H7.2, SEC22B, PRSS51, RP11-55J15.2, AC000095.12, OR2A1, RP11-108M9.5, RP11-104G3.2, ABHD16A, SULT1A2, RP11-23J9.7, MGAT2, XXBAC-BPG32J3.20, CCDC196, RP11-458D21.5, PPP1R2P1, FTCDNL1, BP-2171C21.2, RP11-50E11.2,
PKD1L3, PFN1P6, OR5BK1P, XXBAC-BPG181B23.6, RPL23AP34, SEPTIN14P19, YTHDF3, RP11-250H24.2, TMEM191B, H3P4, BMS1P21, ADRB3, RP11-23J9.6, RBBP4P2, PFN1P3, RFPL1, RP11-74M13.5, AC007272.3, RP11-266K4.1, INSL6, RPS21P4, RP11-403P17.5, RP11-236F9.2, ST3GAL1P1, RP11-756A22.7,
TP53TG3D, AC004381.8, ULK4P2, RP11-211N8.3, ALX3, PDPK2P, RP11-244E17.1, ZNRF2P2, AC016582.2, XX-FW81066F1.2, TSTD3P, ADAM20P1, RAB3A, INHCAP, AF011889.5, PTCHD3P1, RP11-755J8.1, GPR79P, RP13-512J5.1, RP13-210D15.9, AC025263.3, RP11-474N8.9, C16orf82, SYNJ2BP-COX16, HAPSTR1,
RP11-213G2.1, KCTD11, MICE, AC010547.9, OVCA2, GLUD1P2, GFER, LINC00674, RP1-152L7.5, NPPA, OR2C3, SLC68A1, SCAMP1, GCSHP3, RPL23AP87, NKX6-2, ERVMER34-1, FRG2KP, GPR162, RNY4P13, STRIP1, CST13P, DEFB109A, AC144568.4, RP4-758J24.4,
RP1-172H20.4, RP11-1223D19.1, CSPG4P5, CCDC192, SMIM10L2B, RP5-1059H15.1, E2F4, CTD-2666L21.1, RP11-382B18.5, RP13-33H18.1, MRPL35P3, FAM91A1, POLDIP2, RP11-402G3.3, REP15, TAS2R1, RP11-407P15.1, ZCCHC18, DDN, AC008694.3, TUBA3C, CATSPERZ, CXorf51B, RP11-505K9.4, RP11-553K23.2,
ANKRD20A5P, TMC3, ACSM4, PRM2, CCPG1, RP3-461F17.3, OS9, RP11-262H14.11, LAP3, FAM187A, RP11-353N4.5, RP11-307N16.6, OR2A9P, RP11-145E5.5, RP11-763B22.3, RP11-231C14.6, SNX18P3, RTL1, NUPR2, RP11-690I21.3, BEND3P3, RP11-84A14.6, CCDC180, SLC30A5, PDZK1P1,
SERGEF, TRIOBP, VMA12, PSPC1P1, HCG27, SRA1, BTNL10P, RNASE2, LRRC7, RP11-574E24.3, MLEC, CCDC150P1, SMPDL3B, RP11-894J14.5, SNX18P26, DEFB109D, KIAA0040, C6orf47, AGAP12P, ADAM7, RP11-848G14.2, KCNJ13, NUDT7, RP11-112J1.3, BMS1P4,
AC023908.1, LRRC37BP1, RP11-453E17.3, CTD-2285G11.1, ANKRD20A17P, TRGV1, SMURF2P1, RP11-368M16.7, TMEM191A, RAB28P5, AC073464.7, ZFP92, RP5-937E21.8, PPP1R2B, ANKRD20A2P, OR4N2, C1QTNF9B, CCDC200, TPTE, GLUD1P3, ZBTB45, TAOK1, RP11-504P24.3, RP11-295P9.13, ANKRD18CP,
RP11-844P9.2, RP11-495P10.10, PDE4DIPP4, BP-2189O9.2, CENPBD1P, RP11-506K19.1, ESRRAP2, PPP1R2, RP13-228J13.10, PINK1, AC009120.3, RAB1B, RP11-697N18.3, CTC-312O10.2, H2BC1, ZBTB45P1, MRPL36, EEF2KMT, RP11-369J21.13, HEXA, LINC03124, AC027682.1, AC093642.5, SUGT1, HSFY2,
RP11-1036E20.7, AP005242.1, INCA1, RP11-294C11.11, PAIP2, AC010980.2, RP13-210D15.4, SULT1A3, GS1-259H13.13, DAQB-331I12.15, SRP54-AS1, AC096579.13, RPSAP65, RP11-111F5.5, CT83, MATN1, TRPC5OS, RPL23AP1, RP11-249L12.1, CCDC197, C11orf97, MISFA, CC2D2B, RP11-586K12.13, RP11-177B4.1,
RP11-343C2.7, RP11-141C7.2, SUGT1P1, VPS11, OR2A20P, RP11-96L14.7, RNASE3, AC073135.8, CICP6, ZNF883, RP1-37E16.12, PDXDC1, CD99P1, GNRHR, TSSK1B, MANEAL, RP3-511B24.5, CSPG4P11, MBL1P, EAF1, AC092651.1, TZMP1, GXYLT1P4, ALDH3B1, PDPR,
SDHAP1, ZFP90, RP5-1173I20.1, SPNS1, AL365273.1, ANKRD20A1, NOL12, RP11-27I1.4, RP11-113D6.10, RP11-795F19.5, TBC1D14, RP11-322N21.2, ULK4P1, GOLGA8M, AC005779.2, ZDHHC4, RP11-1280N14.3, ST7, ZNF267, IGLL3P, ATE1OSP, CH17-270A2.2, MTRF1L, SUGT1P3, POLR1HASP

Transcription factor: LBX2 (ladybird homeobox 2)
